# primary ciliary dyskinesia 14

Organism: Rattus norvegicus
Source: Rat Genome Database disease ontology annotations
Evidence codes: ISO sequence orthology; ISS sequence or structural similarity

A primary ciliary dyskinesia that is characterized by autosomal recessive inheritance with inner dynein arm defect and axonemal disorganization, chronic upper and lower airway infections, and has material basis in homozygous or compound heterozygous mutation in the CCDC39 gene on chromosome 3q26.

Genes annotated directly (1):
- Ccdc39 (coiled-coil domain 39 molecular ruler complex subunit): ISO from OMIM; ISO from ClinVar PMID:16199547; ISS from MouseDO

Identifier: DOID:0110598
Synonyms: CILD14; primary ciliary dyskinesia 14, with or without situs inversus
Parent terms: is a primary ciliary dyskinesia
